Organism: Mus musculus
Source: Alliance of Genome Resources curated wild-type expression
Aspect: anatomical structure

Genes expressed here (23):
- Adam19 (ADAM metallopeptidase domain 19): (TS20, RNA in situ)
- Cd34 (CD34 antigen): (TS21, RNA in situ); (TS20, RNA in situ)
- Cldn5 (claudin 5): (TS21, RNA in situ)
- Col4a2 (collagen, type IV, alpha 2): (TS20, RNA in situ)
- Dstyk (dual serine/threonine and tyrosine protein kinase): (TS21, immunohistochemistry) PMID:35216141
- Efna1 (ephrin A1): (TS21, RNA in situ)
- Erg (ETS transcription factor): (TS20, immunohistochemistry) PMID:21060730
- Fbn1 (fibrillin 1): (TS21, RNA in situ)
- Flt1 (FMS-like tyrosine kinase 1): (TS21, knock-in reporter) PMID:8875071
- Gpr183 (G protein-coupled receptor 183): (TS21, RNA in situ)
- Hbb-bh1 (hemoglobin Z, beta-like embryonic chain): (TS21, RNA in situ)
- Kcnj8 (potassium inwardly-rectifying channel, subfamily J, member 8): (TS21, RNA in situ)
- Kdr (kinase insert domain protein receptor): (TS20, RNA in situ) PMID:7647376; (TS20, knock-in reporter) PMID:14516677; 1 more
- Klhl4 (kelch-like 4): (TS21, RNA in situ)
- Loxl1 (lysyl oxidase-like 1): (TS20, RNA in situ)
- Mmrn1 (multimerin 1): (TS21, RNA in situ)
- Myl9 (myosin, light polypeptide 9, regulatory): (TS21, RNA in situ)
- Tagln (transgelin): (TS21, RNA in situ)
- Tek (TEK receptor tyrosine kinase): (TS20, RNA in situ) PMID:7647376
- Tie1 (tyrosine kinase with immunoglobulin-like and EGF-like domains 1): (TS20, RNA in situ) PMID:7647376
- Tmem100 (transmembrane protein 100): (TS20, RNA in situ); (TS21, RNA in situ)
- Tmem255a (transmembrane protein 255A): (TS21, RNA in situ)
- Vezf1 (vascular endothelial zinc finger 1): (TS21, RNA in situ) PMID:9986727

Structure: developing vasculature of metanephros
Identifier: EMAPA:27794
Parent terms: part of metanephros; part of renal vasculature; part of developing vasculature of urinary system
